Organism: Mus musculus
Source: Alliance of Genome Resources disease annotations
Evidence codes: IEA electronic annotation

Associated genes (1):
- Trp63 (transformation related protein 63): implicated via orthology, IEA based on TP63 (Hsa)

Disease: Rapp-Hodgkin syndrome
An ectodermal dysplasia characterized by abnormal development of ectodermal tissues including the skin, hair, nails, teeth and sweat glands and anhidrotic ectodermal dysplasia with cleft lip/palate.
Identifier: DOID:0060330
Synonyms: anhidrotic ectodermal dysplasia with cleft lip/palate; ectodermal dysplasia, Rapp-Hodgkin type; ectodermal dysplasia syndrome, Rapp-Hodgkin type; RHS
Parent terms: is a autosomal dominant disease; is a ectodermal dysplasia; is a syndrome; is a cleft palate; is a cleft lip
